# NCCIT

Organism: Homo sapiens
Source: Harmonizome dataset Sanger Dependency Map Cancer Cell Line Proteomics
Set type: cell line
Association: gene-cell line associations by differential expression of genes across cell lines
Measurement: protein expression by mass spectrometry

Higher abundance (98):
- AASS (aminoadipate-semialdehyde synthase)
- ACSL1 (acyl-CoA synthetase long chain family member 1)
- ACTL6A (actin like 6A)
- AK4 (adenylate kinase 4)
- AMPH (amphiphysin)
- APOE (apolipoprotein E)
- ARID3B (AT-rich interaction domain 3B)
- ASPA (aspartoacylase)
- ASRGL1 (asparaginase and isoaspartyl peptidase 1)
- BCHE (butyrylcholinesterase)
- BSG (basigin (Ok blood group))
- CCDC81 (coiled-coil domain containing 81)
- CCDC88A (coiled-coil and HOOK domain protein 88A)
- CEBPZ (CCAAT enhancer binding protein zeta)
- CHTOP (chromatin target of PRMT1)
- CIMIP2A (ciliary microtubule inner protein 2A)
- DAZAP1 (DAZ associated protein 1)
- DDI1 (DDI proteasomal shuttling factor 1)
- DIDO1 (death inducer-obliterator 1)
- DNAJC19 (DnaJ heat shock protein family (Hsp40) member C19)
- DNMT3A (DNA methyltransferase 3 alpha)
- DNMT3B (DNA methyltransferase 3 beta)
- DOCK9 (dedicator of cytokinesis 9)
- DPYSL3 (dihydropyrimidinase like 3)
- EFR3A (EFR3 homolog A)
- ELAC2 (elaC ribonuclease Z 2)
- ENSA (endosulfine alpha)
- FGD4 (FYVE, RhoGEF and PH domain containing 4)
- FLVCR1 (FLVCR choline and heme transporter 1)
- FXR1 (FMR1 autosomal homolog 1)
- GNL3L (G protein nucleolar 3 like)
- GPC4 (glypican 4)
- HELLS (helicase, lymphoid specific)
- HNRNPA1 (heterogeneous nuclear ribonucleoprotein A1)
- HNRNPF (heterogeneous nuclear ribonucleoprotein F)
- HOMER1 (homer scaffold protein 1)
- HSD17B10 (hydroxysteroid 17-beta dehydrogenase 10)
- IGF2BP1 (insulin like growth factor 2 mRNA binding protein 1)
- KCMF1 (potassium channel modulatory factor 1)
- KDM4A (lysine demethylase 4A)
- KHK (ketohexokinase)
- KIF2C (kinesin family member 2C)
- KNOP1 (lysine rich nucleolar protein 1)
- KPNA6 (karyopherin subunit alpha 6)
- L1RE1
- LUZP1 (leucine zipper protein 1)
- MCL1 (MCL1 apoptosis regulator, BCL2 family member)
- MGA (MAX dimerization protein MGA)
- MSH2 (mutS homolog 2)
- NADK2 (NAD kinase 2, mitochondrial)
- NECAB2 (N-terminal EF-hand calcium binding protein 2)
- ORC6 (origin recognition complex subunit 6)
- PAK1 (p21 (RAC1) activated kinase 1)
- PALM2AKAP2 (PALM2 and AKAP2 fusion)
- PARP1 (poly(ADP-ribose) polymerase 1)
- PBDC1 (polysaccharide biosynthesis domain containing 1)
- PHC1 (polyhomeotic homolog 1)
- PIP4P1 (phosphatidylinositol-4,5-bisphosphate 4-phosphatase 1)
- PLEKHA5 (pleckstrin homology domain containing A5)
- PODXL (podocalyxin like)
- POLR3K (RNA polymerase III subunit K)
- PTBP2 (polypyrimidine tract binding protein 2)
- RBM8A (RNA binding motif protein 8A)
- RBPMS (RNA binding protein, mRNA processing factor)
- RBPMS2 (RNA binding protein, mRNA processing factor 2)
- RIF1 (replication timing regulatory factor 1)
- RRP1B (ribosomal RNA processing 1B)
- SACK1H (scaffolding CK1 anchoring protein H)
- SALL4 (spalt like transcription factor 4)
- SCUBE1 (signal peptide, CUB domain and EGF like domain containing 1)
- SEMA6A (semaphorin 6A)
- SEPHS1 (selenophosphate synthetase 1)
- SERPINB9 (serpin family B member 9)
- SHROOM3 (shroom family member 3)
- SLC16A1 (solute carrier family 16 member 1)
- SLC20A2 (solute carrier family 20 member 2)
- SLTM (SAFB like transcription modulator)
- SUGP1 (SURP and G-patch domain containing 1)
- TBL1XR1 (TBL1X/Y related 1)
- TIMCC (TIM double twin CX3C motif chaperone)
- TIMM8A (translocase of inner mitochondrial membrane 8A)
- TOE1 (target of EGR1, exonuclease)
- TRIM33 (tripartite motif containing 33)
- TRIM71 (tripartite motif containing 71)
- TSLIG1 (tRNA splicing ligase complex subunit 1)
- TUBB2A (tubulin beta 2A class IIa)
- TUBB2B (tubulin beta 2B class IIb)
- TXNDC12 (thioredoxin domain containing 12)
- UBA52 (ubiquitin A-52 residue ribosomal protein fusion product 1)
- UBE4B (ubiquitination factor E4B)
- UBL7 (ubiquitin like 7)
- UGP2 (UDP-glucose pyrophosphorylase 2)
- UPF3B (UPF3B regulator of nonsense mediated mRNA decay)
- USP13 (ubiquitin specific peptidase 13)
- WDR44 (WD repeat domain 44)
- ZMYND8 (zinc finger MYND-type containing 8)
- ZNF592 (zinc finger protein 592)
- ZNF687 (zinc finger protein 687)

Lower abundance (99):
- PRPF18 (pre-mRNA processing factor 18)
- ACAD9 (acyl-CoA dehydrogenase family member 9)
- NOMO1 (NODAL modulator 1)
- GNG10 (G protein subunit gamma 10)
- SRMS (src-related kinase lacking C-terminal regulatory tyrosine and N-terminal myristylation sites)
- ZCCHC3 (zinc finger CCHC-type containing 3)
- EXOSC2 (exosome component 2)
- HINT2 (histidine triad nucleotide binding protein 2)
- INTS1 (integrator complex subunit 1)
- VPS16 (VPS16 core subunit of CORVET and HOPS complexes)
- ZW10 (zw10 kinetochore protein)
- CHMP3 (charged multivesicular body protein 3)
- BLOC1S5 (biogenesis of lysosomal organelles complex 1 subunit 5)
- TOR1A (torsin family 1 member A)
- ARAP1 (ArfGAP with RhoGAP domain, ankyrin repeat and PH domain 1)
- CNP (2',3'-cyclic nucleotide 3' phosphodiesterase)
- LRSAM1 (leucine rich repeat and sterile alpha motif containing 1)
- UBE2D2 (ubiquitin conjugating enzyme E2 D2)
- STX17 (syntaxin 17)
- AMMECR1 (AMMECR nuclear protein 1)
- ERGIC3 (ERGIC and golgi 3)
- TM9SF1 (transmembrane 9 superfamily member 1)
- WWC1 (WW and C2 domain containing 1)
- NBN (nibrin)
- GTPBP10 (GTP binding protein 10)
- VPS11 (VPS11 core subunit of CORVET and HOPS complexes)
- LMTK2 (lemur tail kinase 2)
- WDR76 (WD repeat domain 76)
- DNAJB12 (DnaJ heat shock protein family (Hsp40) member B12)
- TMED2 (transmembrane p24 trafficking protein 2)
- RABEP2 (rabaptin, RAB GTPase binding effector protein 2)
- MRPS15 (mitochondrial ribosomal protein S15)
- NQO1 (NAD(P)H quinone dehydrogenase 1)
- NUDT16L1 (nudix hydrolase 16 like 1)
- CYB5R2 (cytochrome b5 reductase 2)
- POLG2 (DNA polymerase gamma 2, accessory subunit)
- COMT (catechol-O-methyltransferase)
- WNK2 (WNK lysine deficient protein kinase 2)
- CEP97 (centrosomal protein 97)
- BOLA1 (bolA family member 1)
- BRI3BP (BRI3 binding protein)
- SLC30A7 (solute carrier family 30 member 7)
- AIRIM (AFG2 interacting ribosome maturation factor)
- MCEE (methylmalonyl-CoA epimerase)
- MKRN2 (makorin ring finger protein 2)
- COMMD3 (COMM domain containing 3)
- KANSL3 (KAT8 regulatory NSL complex subunit 3)
- MTF2 (metal response element binding transcription factor 2)
- CUX1 (cut like homeobox 1)
- SPOUT1 (SPOUT domain containing methyltransferase 1)
- UNK (unk zinc finger)
- CD44 (CD44 molecule (IN blood group))
- PLP2 (proteolipid protein 2)
- PITPNM1 (phosphatidylinositol transfer protein membrane associated 1)
- ERO1B (endoplasmic reticulum oxidoreductase 1 beta)
- FOXK1 (forkhead box K1)
- SEC62 (SEC62 preprotein translocation factor)
- ENPP3 (ectonucleotide pyrophosphatase/phosphodiesterase 3)
- LRCH3 (leucine rich repeats and calponin homology domain containing 3)
- ARSB (arylsulfatase B)
- ISG15 (ISG15 ubiquitin like modifier)
- LETM1 (leucine zipper and EF-hand containing transmembrane protein 1)
- SPIN1 (spindlin 1)
- NR4A2 (nuclear receptor subfamily 4 group A member 2)
- JMY (junction mediating and regulatory protein, p53 cofactor)
- IDH3G (isocitrate dehydrogenase (NAD(+)) 3 non-catalytic subunit gamma)
- MAPK3 (mitogen-activated protein kinase 3)
- FCHO2 (FCH and mu domain containing endocytic adaptor 2)
- ARSA (arylsulfatase A)
- NRM (nurim)
- SIRT5 (sirtuin 5)
- FAM186A (family with sequence similarity 186 member A)
- CRTC1 (CREB regulated transcription coactivator 1)
- CD151 (CD151 molecule (Raph blood group))
- PURA (purine rich element binding protein A)
- ITGA3 (integrin subunit alpha 3)
- MANBAL (mannosidase beta like)
- PPP6R2 (protein phosphatase 6 regulatory subunit 2)
- SYNGR2 (synaptogyrin 2)
- SPR (sepiapterin reductase)
- GOLGA1 (golgin A1)
- SLC25A46 (solute carrier family 25 member 46)
- SIDT1 (SID1 transmembrane family member 1)
- COMMD2 (COMM domain containing 2)
- MRPL55 (mitochondrial ribosomal protein L55)
- SAR1B (secretion associated Ras related GTPase 1B)
- RAPH1 (Ras association (RalGDS/AF-6) and pleckstrin homology domains 1)
- STARD3NL (STARD3 N-terminal like)
- COX19 (cytochrome c oxidase assembly factor COX19)
- NUCB2 (nucleobindin 2)
- RP2 (RP2 activator of ARL3 GTPase)
- DNAH8 (dynein axonemal heavy chain 8)
- DEDD2 (death effector domain containing 2)
- CTBP1 (C-terminal binding protein 1)
- RRP7A (ribosomal RNA processing 7 homolog A)
- KMT2A (lysine methyltransferase 2A)
- ADGRE5 (adhesion G protein-coupled receptor E5)
- RSBN1L (round spermatid basic protein 1 like)
- PTER (phosphotriesterase related)

Link: https://cellmodelpassports.sanger.ac.uk/passports/SIDM00655
